Gene list: ZDHHC19 human tf ARCHS4 coexpression
Species: Homo sapiens
Database: Enrichr library ARCHS4 TFs Coexp
Set type: genes whose expression correlates most with the named gene across public RNA-seq samples
Resource: http://amp.pharm.mssm.edu/archs4

Genes (299):
TBC1D3G, IQCF4P, CTB-134H23.2, SPATA31C1, SRRM5, TPPP2, ODF1, OR11K1P, SPATA31D4, BPIFA3, TSPAN16, C10orf120, SPATC1, SPANXN2, SH3GL3, LINC01347, TMEM191A, FAM186A, RP11-294C11.11, RNASEH1P2, MEX3B, GARIN1A, RP11-632K20.6, RP11-823P9.3, SPATA12,
TEKT5, RP11-384K6.6, RP11-404K5.2, CBY2, DNAJC4, TBC1D3P1, RP11-274B21.2, RP4-816N1.8, MROH5, C16orf78, NEFHP1, LMNTD2, RP11-457D20.2, NPIPB6, GOLGA8O, AL356053.1, KLHL10, UBL4B, TBC1D28, CABYR, FAM187B, AP2A1, ALMS1, CRISP2, RP11-1379J22.7,
RP11-566K19.5, GTF2IP20, PRM3, HLA-F, RP5-860F19.8, CAPZA3, FAM217A, SPANXN5, TSKS, CTD-2008P7.6, SPATA31F2P, SPATA31A3, CCDC7, CCDC54, RP11-848G14.5, CCDC188, UBQLNL, NT5C1B, GOLGA8F, CCDC196, CATSPERZ, RP11-613H2.1, SPATA31A5, TBATA, SPACA4,
RP11-483E23.2, C21orf140, TMEM31, TSSK2, GGN, DRICH1, RTP5, ODF2, AXDND1, TNP2, C16orf82, MROH2B, GARIN5B, RP11-798K23.3, PRR30, GOLGA6D, GOLGA8T, CPAP, ACTL7B, CTAGE1, TSSK1B, TMEM191C, ANKRD30BP3, RNF133, TSSK3,
SPPL2C, GOLGA8G, PRM1, RP11-100G15.12, GOLGA6L2, OR2H1, TBC1D26, SPMIP4, KIF2B, RP11-527L4.9, PRNT, SPATA31F1, LPIN1, RAB11FIP5, CCDC63, PLCZ1, TBC1D3, CYP11B1, H1-9P, TBC1D29P, EVX2, LRRC37A6P, KRT18P55, TTLL6, SUMO1P1,
H1-7, SPATA31D5P, SMKR1, FNDC8, TCP11, RNF148, RGPD3, NSUN4, TBC1D3P2, CABS1, PRM2, GARIN4, LRTM3, RNF151, SLFNL1, C20orf173, RP11-403F21.4, GOLGA6L3P, PGK2, DCAF1, GTF2IP12, ZMYND15, PROCA1, RP11-974F13.5, ZNF513,
FUNDC2P2, TMCO5A, TMEM191B, C2orf78, TEX56P, LELP1, CCNY, UBQLN3, TXNDC2, SPATA31E1, C22orf46P, GARIN6, TMPRSS4, ACTRT2, RP11-1023L17.2, RP11-727F15.14, GOLGA6B, CST13P, EIF4BP8, PHF7, GOLGA6C, ZSWIM9, CALR3, CDK11A, MARCHF10,
SPAM1, FBXO39, CCDC185, TRIM17, RP13-254B10.1, RP11-91K8.4, TSSK6, ANKRD53, SPATA31D3, CCDC187, FAM153A, HDAC11, GARIN3, AC005077.14, STPG3, C3orf22, RP11-104H15.12, DBIL5P, AL121578.7, LRRIQ4, TEX55, OXCT2, C20orf141, GOLGA2P6, ADAM6,
SOX30, C11orf42, AC018638.1, TPD52L3, ELOA2, RGS22, LRRC74A, AGAP13P, SPATA32, UBE2U, SPEM2, GOLGA6L5P, RAD21L1, SLC6A10P, ACSBG2, EVX1, MYH7B, HSFY2, CLPB, FAM153B, SPEM1, CH507-42P11.2, RP11-486O13.5, NT5DC4, ETNK2,
RP11-98J23.1, MTRNR2L11, BOD1L2, TBC1D3B, NUPR2, TMCO5B, RP11-360D2.1, GARIN2, RNASE11, HOMER2P1, ISG20L2, AC130709.1, SPZ1, CCDC136, RP11-402G3.5, RP11-266L9.3, SPATA3, NPIPB4, DUSP21, HOMER2P2, MS4A14, GTSF1L, DNAJB8, AKAP3, CLK2P1,
TEX38, U51561.1, OR7E101P, RP11-526D8.7, FSCB, AC004987.9, RP11-249L12.1, MROH7, ACKR5, RP11-114H24.2, GOLGA6L7, SEPTIN4, VN1R32P, TBC1D3F, CFAP144P1, TNP1, LOXHD1, HSPA1L, AKAP1, PPP1R2C, GOLGA6L22, AKAP4, RP11-578F21.4, RP11-160C18.2, PRSS58,
SPATA31A1, GARIN1B, TRIM42, RP11-24M17.5, PCSK4, ACTL7A, SMCP, GOLGA6L6, PRSS37, GOLGA6L10, GOLGA8K, RP11-244K5.6, SORBS3, CIMAP1D, GOLGA6L17P, HNRNPLP2, SPATA31C2, CTA-246H3.8, C10orf62, FAM238B, TTLL8, GIGYF2, CCDC9, SPATA31D1
